# SM(d18:1/24:1(15Z))

Organism: Homo sapiens
Source: Harmonizome dataset HMDB Metabolites of Enzymes
Set type: metabolite
Association: protein-metabolite associations by manual literature curation
Measurement: association by literature curation

Genes (48):
PIGT SMPD1 GLTP PIGQ ENPP7 PIGO PIGK CD1E PIGG PIGL PLEKHA8P1 SMPD4 B3GAT1 PLCD3 PIGY PIGX PSAP SAMD8 GBGT1 SMPD2 PIGS LBP NPC2 B3GNT5 GM2A
B3GALT5 PIGV PIGN PIGA PIGB CD1A PIGU CD1D CPTP PIGW CD1B GBA2 PIGF PLEKHA8 GLTPD2 PIGM CD1C GPAA1 PIGZ SMPD3 PIGP PIGC PIGH

Link: http://www.hmdb.ca/metabolites/HMDB12107
